decapentaplegic signaling pathway (GO:0008101)
Drosophila melanogaster, FlyEnrichr library GO Biological Process 2018

Set type: genes annotated to a Gene Ontology biological process

Genes (9):
- botv (brother of tout-velu)
- bun (bunched)
- dally (division abnormally delayed)
- ex (expanded)
- Mer (Merlin)
- opa (odd paired)
- sax (saxophone)
- Smurf (SMAD specific E3 ubiquitin protein ligase)
- tkv (thickveins)
